Waardenburg syndrome type 2A
Homo sapiens, GenCC gene-disease validity submissions

Identifier: MONDO:0008671

Genes (1):
- MITF (melanocyte inducing transcription factor): definitive (autosomal dominant, Ambry Genetics); strong (autosomal dominant, Labcorp Genetics (formerly Invitae)) PMID:8659547 PMID:20127975; definitive (autosomal dominant, G2P) PMID:7874167 PMID:8490648
